Organism: Homo sapiens
Source: Enrichr library Rare Diseases GeneRIF ARCHS4 Predictions
Set type: genes associated with a disease
Resource: https://www.ncbi.nlm.nih.gov/gene/about-generif

Genes (200):
NACC1, NOMO2, LMNA, PLXNB2, IGF2R, LGMN, PC, CLIP2, PIP5K1C, PDXK, TAOK2, TOM1, MMP9, MGAT4B, CDC42BPB, NOMO1, TMBIM1, ATP6V0C, ABR, RAB7B, KIAA0930, SRXN1, NCS1, ISY1-RAB43, SLC16A3,
ATXN7L3, LHFPL2, STAB1, AKT1S1, APH1A, LASP1, LAMP1, ALDH4A1, FCGRT, UBTD1, HEXB, VSIG4, EPHX1, TIMP2, PLOD3, ABHD12, POR, SLC39A7, ARHGEF10L, CREG1, AGAP3, EIF4G1, PKD2L1, MAPKAPK2, CAPNS1,
MMP14, CTSZ, AP3D1, CTSA, P4HB, SDF4, SLC4A2, VAC14, UPF1, RAPGEF1, CERS2, NDST1, SRC, USP5, TTYH3, TBC1D2, TBC1D9B, NECTIN2, TMEM63B, TSPAN4, SPHK1, RNASE1, LSS, FURIN, TOLLIP,
SMG5, SLC27A4, SLCO2B1, SUPT6H, CAPG, OSGIN1, SEC61A1, GAA, CDC50A, BAG6, CENPB, SLC15A3, VPS18, SQSTM1, NPL, MOGS, NACC2, FAM20C, CTSD, PPIF, CEBPB, RAB20, PLD3, AMDHD2, CALM3,
HDLBP, GRINA, ARF3, CTSL, FUCA1, MYO9B, CALR, CD14, VAT1, RAB35, MINK1, AKT1, AP2M1, NOP9, ZC3H7B, NUCB1, SURF4, CYFIP1, ITGB5, YKT6, ENG, DAGLA, HMOX1, METRNL, FTL,
PI4K2A, GANAB, SCAF1, MAN2B1, RAB5C, NAGLU, PTPA, MGAT1, USF2, GNB1, TMEM51, NEK6, APOE, ABCD1, AP1B1, FLII, TPCN1, TMEM127, NR1H3, FAM168B, CLPTM1, FPR3, PKM, GM2A, CD68,
BSG, ACP5, C1QA, ACP2, NIBAN2, PNPLA6, ZDHHC5, C1QC, NPC2, CYP27A1, RP11-295K3.1, ATP6AP1, PRKCSH, CTSB, APLP2, PLEKHM2, GNB2, PLXND1, CHMP4B, YWHAG, OGFR, PLEKHO2, TFE3, CD276, GPR107,
DNAJC5, TNS3, INF2, CD81, DNAJB2, ATRN, IFI30, SCARB2, NFE2L1, ARL8A, CLCN7, GRN, PRKACA, TPD52L2, PPP3R1, AP1S1, GDI1, WDR81, PSAP, LRP1, ARHGEF11, SIRPA, PPP1R9B, SPTAN1, GNS

Gene set: Primary progressive aphasia
